# USF2_K562_hg19_1 (part 2 of 2)

Organism: Homo sapiens
Source: Harmonizome dataset ENCODE Transcription Factor Binding Site Profiles
Set type: transcription factor binding site profile
Association: gene-transcription factor binding site profile associations by binding of transcription factor near transcription start site of gene in cell line
Measurement: transcription factor DNA-binding by ChIP-seq

Genes, continued:
MRPS18C, MRPS2, MRPS22, MRPS34, MRRF, MRS2, MRTO4, MSH4, MST1P2, MSTO1, MTA2, MTCH1, MTCH2, MTDH, MTERF2, MTERF3, MTF1, MTHFD2, MTHFD2L, MTHFR, MTM1, MTMR8, MTRFR, MTSS2, MUCL1,
MVK, MXD3, MXD4, MXRA8, MYBL2, MYD88, MYDGF, MYL12A, MYL6, MYO18B, MYO19, MYO1H, MYO9A, MYOM1, NAA38, NAA40, NAA50, NACC1, NACC2, NADK, NADK2, NADSYN1, NAGLU, NAGPA, NAMPT,
NANP, NAPA, NARF, NASP, NAT10, NATD1, NBPF1, NBR2, NCAPD2, NCKAP1, NCOA6, NCR3LG1, NDE1, NDUFA5, NDUFA7, NDUFAF4, NDUFAF5, NDUFB10, NDUFB2, NDUFS6, NDUFS7, NDUFV1, NEAT1, NEBL, NECAP2,
NEK7, NEK8, NEMP1, NEU1, NEURL2, NF2, NFATC3, NFE2L1, NFIA, NFKBIB, NFX1, NFYA, NFYB, NHLRC2, NIBAN1, NIT1, NKIRAS1, NLK, NME1, NME1-NME2, NME2, NME3, NME4, NMNAT1, NMNAT3,
NNMT, NNT, NOC3L, NOCT, NOL10, NOL7, NOL8, NOM1, NOP10, NOP16, NPAT, NPHP4, NPL, NPM1, NPRL2, NPTN, NPTX1, NPY1R, NR1D1, NR1D2, NR1H3, NR3C2, NR4A3, NR6A1, NRAS,
NRBF2, NRDC, NRF1, NRROS, NSD3, NSMAF, NSMCE2, NSUN2, NT5DC2, NT5M, NTHL1, NTMT1, NTRK1, NUCKS1, NUCLEOLIN, NUDCD3, NUDT19, NUDT8, NUDT9, NUF2, NUFIP2, NUP133, NUP155, NUP160, NUP188,
NUP205, NUP210, NUP214, NUP35, NUP54, NUP62, NUP62CL, NUP98, NUS1, NXT2, OARD1, ODAD1, ODAD3, ODC1, ODR4, OGDH, OGDHL, OGFOD2, OGT, OIP5-AS1, OLA1, OLMALINC, OR2A14, OR2T1, OR52A5,
OR5B12, OR8G2P, ORAI1, ORAI2, ORC1, ORC4, ORC6, OSBP, OSBPL1A, OSBPL2, OSBPL8, OSER1, OSGEP, OSGEPL1, OSGIN1, OSTM1, OTOAP1, OTUB1, OTUD1, OTUD3, OXNAD1, OXSR1, P2RX6, P2RY1, P4HA3,
P4HB, PA2G4, PABPC1, PABPN1, PACC1, PACRGL, PAF1, PAFAH1B3, PAFAH2, PAGE4, PAGE5, PAIP2, PAK1IP1, PALM3, PALMD, PANK3, PAQR8, PARP6, PATL1, PAXBP1-AS1, PBK, PBLD, PBXIP1, PC, PCBP1,
PCBP1-AS1, PCDH12, PCED1A, PCED1B, PCF11, PCGF1, PCGF2, PCID2, PCIF1, PCK2, PCM1, PCNA-AS1, PCNT, PCOTH, PDCD6, PDCD6IP, PDE12, PDE7A, PDE8A, PDHB, PDIA4, PDIA5, PDIA6, PDIK1L, PDK2,
PDP1, PDP2, PDPR, PDX1, PECR, PELP1, PEPD, PER1, PER3, PES1, PET117, PEX7, PFDN2, PFKL, PGAP2, PGAP6, PGCKA1, PGM2L1, PGP, PGPEP1, PGRMC2, PHC3, PHF13, PHF19, PHF20,
PHF20L1, PHF8, PHKG2, PHLDA2, PHPT1, PHTF2, PI4KA, PIAS2, PIAS4, PICALM, PIERCE1, PIGP, PIGS, PIGW, PIGY, PIH1D1, PIKFYVE, PIM1, PIM2, PINK1, PINX1, PIP4K2C, PIP4P1, PIP5K1A, PKN1,
PKN2, PKNOX1, PKP4, PLA2G12A, PLA2G4C, PLA2G4F, PLA2G6, PLAAT2, PLAGL1, PLBD2, PLCG1, PLCG2, PLD3, PLD6, PLEKHA6, PLEKHA8, PLEKHF2, PLEKHG2, PLEKHH3, PLEKHJ1, PLIN2, PLOD3, PLXDC1, PLXNB3, PMEL,
PMS2, PMS2P4, PMVK, PNISR, PNKP, PNMA1, PNO1, PNPLA7, PNPO, POC1A, POGK, POGLUT1, POLD1, POLDIP2, POLE3, POLE4, POLG, POLH, POLI, POLM, POLR1B, POLR1G, POLR2I, POLR2M, POLR3A,
POLR3C, POLR3E, POLR3K, POLRMT, POP1, POT1, PPA1, PPFIBP2, PPIA, PPID, PPIG, PPIH, PPIL1, PPIL2, PPM1D, PPM1G, PPM1H, PPM1K, PPP1CA, PPP1R12B, PPP1R12C, PPP1R13L, PPP1R15A, PPP1R15B, PPP1R27,
PPP1R37, PPP1R3D, PPP1R3E, PPP1R8, PPP2R3C, PPP2R5A, PPP2R5C, PPP3R1, PPRC1, PPT1, PRAME, PRCC, PRDX1, PRDX4, PRDX5, PRDX6, PRELID1, PRKAR1B, PRKAR2B, PRKCA, PRKCE, PRKCSH, PRKDC, PRKRIP1, PRMT1,
PRMT3, PROCA1, PRORP, PROSER3, PRPF19, PRPF3, PRPF31, PRPF38A, PRPF39, PRPF6, PRPF8, PRPSAP2, PRR12, PRR19, PRR7, PRRC2C, PRSS42P, PRSS8, PRXL2B, PSAP, PSMA5, PSMA7, PSMB10, PSMB3, PSMC2,
PSMD9, PSME3, PSME3IP1, PTBP1, PTCH1, PTDSS1, PTEN, PTER, PTGER3, PTGES2, PTK2B, PTMA, PTP4A2, PTPDC1, PTPN1, PTPN23, PTPRS, PUM1, PUS1, PUS3, PUS7, PUSL1, PWP1, PWWP2B, PXT1,
PYCR2, QKI, QRFP, QSOX2, QTRT1, R3HDM1, RAB11FIP1, RAB11FIP5, RAB21, RAB24, RAB29, RAB31, RAB35, RAB36, RAB3A, RAB3GAP1, RAB3GAP2, RAB3IL1, RAB40C, RAB42, RAB5A, RAB7A, RABEP1, RABEPK, RABL6,
RAD17, RAD23A, RAD50, RAD51, RAD51C, RAD51D, RAD51L3-RFFL, RAD54B, RAD9A, RAD9B, RAET1K, RAF1, RAI14, RALB, RALBP1, RALGDS, RALY, RANBP1, RAP1A, RAP1B, RAP1GAP, RAPGEF3, RAPGEF6, RASSF3, RB1CC1,
RBBP4, RBBP6, RBM15, RBM15B, RBM18, RBM19, RBM28, RBM3, RBM38, RBM42, RBM43, RBM6, RBMX, RBMXL1, RBX1, RC3H2, RCAN1, RCBTB1, RCC1, RCC2, RCCD1, RCHY1, RCN2, RCOR3, REEP3,
RELB, RELL1, REPIN1, RETREG2, REV1, REXO1, REXO2, RFC1, RFC4, RFESD, RFX1, RGL1, RGL2, RGS14, RGS5, RGS9BP, RHEBL1, RHNO1, RHOA, RHOG, RIBC1, RIC1, RIC8B, RICTOR, RIDA,
RIMOC1, RIOK3, RIPK2, RIT1, RITA1, RLF, RMC1, RMDN3, RMND1, RNASEH1, RNASEH2C, RNASEK, RNASEK-C17orf49, RNF114, RNF115, RNF138, RNF139, RNF145, RNF146, RNF157, RNF181, RNF185, RNF187, RNF19B, RNF34,
RNF40, RNF44, RNF5P1, RNFT2, RNH1, RNMT, RNU11, RNU4ATAC, RO60, ROCK1P1, ROCK2, ROPN1L, RPA1, RPF2, RPIA, RPL10, RPL10A, RPL13, RPL13A, RPL13AP5, RPL15, RPL18A, RPL19, RPL23, RPL26L1,
RPL27, RPL31, RPL32, RPL35, RPL36, RPL37, RPL41, RPLP0, RPLP2, RPP25, RPS12, RPS13, RPS15, RPS2, RPS20, RPS26, RPS28, RPS6KA5, RPS6KC1, RPS9, RPSA, RPUSD4, RRAGB, RRAGC, RREB1,
RRP1, RRP8, RSL24D1, RSPH1, RSPH6A, RSPRY1, RSRP1, RTEL1, RTEL1-TNFRSF6B, RTF1, RTL10, RTN4, RUSC1-AS1, S100A13, SACK1A, SACK1E, SACK1G, SAE1, SAMD10, SAMD4B, SAMHD1, SARM1, SARS1, SAV1, SAXO2,
SBDSP1, SC5D, SCAF11, SCAMP3, SCAMP4, SCAND2P, SCAP, SCARB1, SCARB2, SCARNA16, SCFD2, SCLY, SCN5A, SCO2, SCPEP1, SCRN2, SCYL1, SDF2L1, SDF4, SDHB, SDHC, SDR39U1, SEC11C, SEC14L1, SEC23IP,
SEC24A, SECISBP2, SEH1L, SELENOH, SELL, SEMA3C, SEPHS2, SEPSECS, SEPT5-GP1BB, SEPTIN2, SEPTIN8, SERF2-C15ORF63, SERINC4, SERP1, SERPINB9, SESN1, SETD6, SETD7, SETDB1, SETMAR, SF3A2, SF3B1, SF3B5, SFPQ, SFT2D3,
SFXN2, SFXN4, SGMS1, SGO1, SGSH, SGTA, SH2B3, SH3GL1, SHMT1, SHPK, SIAH1, SIGLEC17P, SIK3, SIN3B, SIRAL1, SIRT1, SIRT2, SKAP2, SKIC3, SKIDA1, SLC11A2, SLC12A7, SLC13A3, SLC16A1, SLC16A13,
SLC19A1, SLC19A2, SLC1A5, SLC20A1, SLC22A4, SLC25A10, SLC25A13, SLC25A31, SLC25A32, SLC25A33, SLC25A36, SLC25A38, SLC25A40, SLC25A44, SLC25A46, SLC25A51, SLC25A6, SLC26A1, SLC26A11, SLC26A2, SLC27A1, SLC29A2, SLC2A13, SLC2A8, SLC31A2,
SLC33A1, SLC33A2, SLC35A2, SLC35A4, SLC35A5, SLC35B2, SLC35B4, SLC35C1, SLC35D4, SLC35E3, SLC35F6, SLC35H1, SLC36A1, SLC37A3, SLC38A1, SLC38A2, SLC38A5, SLC38A7, SLC39A1, SLC39A10, SLC39A11, SLC39A13, SLC39A14, SLC39A8, SLC3A2,
SLC43A1, SLC45A4, SLC49A4, SLC50A1, SLC5A2, SLC60A2, SLC61A1, SLC66A1, SLC6A19, SLC7A11, SLC7A5, SLC9A8, SLC9B1, SLEAR, SLMAP, SMAD7, SMC1A, SMC3, SMCR8, SMG1, SMG7, SMG7-AS1, SMG9, SMIM11, SMIM12,
SMIM20, SMIM26, SMIM29, SMIM3, SMNDC1, SMPD1, SMYD4, SNAI1, SNAI3, SNAP29, SNAPC5, SND1, SNF8, SNHG1, SNHG12, SNHG15, SNHG20, SNHG29, SNHG3, SNHG32, SNHG5, SNHG7, SNHG8, SNHG9, SNIP1,
SNORA10, SNORA14B, SNORA16A, SNORA17A, SNORA21, SNORA24, SNORA26, SNORA44, SNORA48, SNORA50C, SNORA52, SNORA57, SNORA6, SNORA61, SNORA64, SNORA68, SNORA70, SNORA78, SNORA7A, SNORA80B, SNORA9, SNORD10, SNORD100, SNORD101, SNORD104,
SNORD2, SNORD22, SNORD25, SNORD26, SNORD27, SNORD28, SNORD29, SNORD30, SNORD31, SNORD34, SNORD35A, SNORD37, SNORD44, SNORD47, SNORD48, SNORD49A, SNORD49B, SNORD4B, SNORD50B, SNORD52, SNORD54, SNORD60, SNORD61, SNORD68, SNORD7,
SNORD72, SNORD74, SNORD75, SNORD76, SNORD77, SNORD78, SNORD79, SNORD80, SNORD81, SNORD82, SNORD93, SNRNP25, SNRNP40, SNRNP48, SNRPA, SNRPA1, SNRPC, SNRPE, SNRPG, SNUPN, SNX13, SNX15, SNX16, SNX2, SNX29,
SNX30, SNX5, SNX8, SOCS1, SOCS2, SOCS5, SOD1, SON, SPAG17, SPAG9, SPATA2, SPATA2L, SPATC1L, SPCS2, SPDYC, SPEN-AS1, SPG11, SPG21, SPHK1, SPINDOC, SPNS1, SPOCD1, SPOP, SPPL3, SPRED1,
SPRED3, SPRING1, SPRYD4, SPTLC1, SPTLC2, SRBD1, SRCAP, SRD5A1, SREBF1, SREK1, SRFBP1, SRM, SRP54, SRPRA, SRRD, SRRM1, SRRT, SRSF1, SRSF2, SRSF3, SRSF6, SRSF7, SRSF8, SS18, SS18L1,
SSBP1, SSR1, SSR3, SSU72, ST13, ST3GAL3, ST3GAL4, ST6GALNAC3, ST7, ST7-AS1, ST7-OT4, STAG3, STAG3L4, STARD10, STAT6, STAU1, STEAP3, STEEP1, STIM1, STIP1, STK11, STK17B, STK25, STK26, STK4,
STK40, STMN1, STN1, STOM, STRBP, STT3A, STT3B, STX16, STX16-NPEPL1, STX2, STX3, STX4, STX5, STX6, STX7, SUB1, SUGP2, SUMF1, SUMO3, SUPT16H, SUPT3H, SUPV3L1, SWI5, SWSAP1, SYF2,
SYMPK, SYNGAP1, SYNJ1, SYNJ2, SYNRG, SYPL1, SYPL2, SYT5, SYVN1, TADA1, TAF1, TAF10, TAF12, TAF15, TAF1A, TAF4B, TAF5L, TAF6, TAF6L, TAF8, TAF9, TAGLN2, TAL1, TANGO2, TAOK2,
TARDBP, TASOR2, TASP1, TATDN2, TBC1D13, TBC1D15, TBC1D17, TBC1D20, TBC1D24, TBC1D3, TBC1D3F, TBC1D5, TBCA, TBCB, TBCC, TBCE, TBCEL, TBK1, TBL2, TCAIM, TCEAL1, TCEAL8, TCEANC, TCERG1, TCF25,
TCHP, TCIRG1, TCN2, TCTA, TDG, TDP2, TDRD3, TEC, TECR, TEF, TEKT4P2, TELO2, TEN1, TEN1-CDK3, TENT5B, TESK2, TET1, TEX10, TEX14, TEX30, TEX9, TFAP4, TFB1M, TFB2M, TFCP2,
TFPT, TFRC, TGFB2, TGFBRAP1, TGS1, THADA, THAP2, THAP5, THAP6, THAP7, THAP7-AS1, THAP8, THNSL1, THOC6, THOP1, THRAP3, THUMPD2, THUMPD3, TIAL1, TIGAR, TIGD5, TIGD6, TIMCC, TIMELESS, TIMM10,
TIMM13, TIMM22, TIMM44, TIMM8A, TIMM9, TIMP1, TIPARP, TIPARP-AS1, TIPE1, TK2, TKFC, TLCD1, TLE3, TLE6, TLR5, TM4SF19, TM4SF19-DYNLT2B, TM9SF4, TMA16, TMC8, TMED1, TMED10, TMEM102, TMEM108, TMEM116,
TMEM120A, TMEM126A, TMEM126B, TMEM127, TMEM131, TMEM131L, TMEM140, TMEM14C, TMEM167A, TMEM168, TMEM169, TMEM183A, TMEM183BP, TMEM185B, TMEM192, TMEM219, TMEM222, TMEM232, TMEM258, TMEM263, TMEM273, TMEM33, TMEM43, TMEM52, TMEM60,
TMEM64, TMEM68, TMEM69, TMEM80, TMEM87A, TMEM94, TMEM98, TMSB10, TMSB4X, TNFAIP3, TNFRSF14, TNFRSF21, TNFRSF8, TNK2, TNKS2, TNPO2, TOE1, TOGARAM1, TOM1, TOM1L2, TOMM20, TOMM40L, TOMM70, TOP1, TOP3A,
TOPORS, TOR1A, TOR3A, TOR4A, TP53BP2, TP53INP1, TP53RK, TPCN1, TPD52L2, TPI1, TPMT, TPP1, TPP2, TPR, TPRN, TPT1, TRAF5, TRAF7, TRAM2, TRAPPC1, TRAPPC12, TRAPPC2L, TRAPPC3, TRAPPC6A, TRAPPC8,
TRAPPC9, TRIB1, TRIM11, TRIM24, TRIM25, TRIM33, TRIM35, TRIM37, TRIM38, TRIM44, TRIM55, TRIM58, TRIM8, TRIP6, TRMO, TRMT1, TRMT11, TRMT112, TRMT2A, TRMT44, TRMT6, TRMT61B, TRNAU1AP, TRNT1, TRPC4AP,
TRPM7, TRPV3, TRUB2, TSACC, TSC1, TSC2, TSEN2, TSLIG1, TSN, TSNARE1, TSPEAR-AS2, TSPOAP1, TSR2, TSR3, TTC14, TTC3, TTC33, TTC4, TTC41P, TTC9B, TTI2, TTLL11, TUBA1B, TUBA1C, TUBB2A,
TUBB4B, TUBGCP3, TUBGCP4, TUG1, TUT1, TWF1, TXLNA, TXLNG, TXNDC12, TXNL1, TYW1B, U2AF1, U2AF2, U2SURP, UAP1, UBA52, UBALD2, UBAP2, UBAP2L, UBASH3A, UBC, UBE2A, UBE2B, UBE2D3, UBE2D4,
UBE2G2, UBE2Q1, UBE2S, UBE2T, UBE2V1, UBE2V2, UBE4B, UBFD1, UBN1, UBR5, UBTD1, UBXN1, UBXN6, UBXN7, UBXN8, UCHL5, UCK2, UCKL1, UCP2, UCP3, UFSP1, UFSP2, UGCG, UGT8, UIMC1,
ULK3, ULK4, UNC13D, UNC79, UNC93B1, UNG, UNK, UPF2, UQCC2, UQCC3, UQCC5, UQCC6, UQCR11, UQCRC2, URB2, URGCP, UROD, USE1, USO1, USP14, USP15, USP16, USP2, USP20, USP28,
USP31, USP32, USP36, USP45, USP47, USP48, USP49, USP6NL, USP9X, UTP11, UTP14A, UTP15, UTP18, UTP20, UTP25, UTP3, UVRAG, UVSSA, VAC14, VAPA, VAPB, VAT1, VEZT, VGF, VILL,
VIM, VIPR1, VKORC1, VMA12, VMA21, VMA22, VPS11, VPS13B, VPS13C, VPS16, VPS18, VPS26A, VPS26C, VPS29, VPS33A, VPS35, VPS35L, VPS37B, VPS37C, VPS41, VPS50, VPS8, VPS9D1, VRK2, VSIG10L,
VTN, WASHC2A, WASHC2C, WASHC4, WASHC5, WBP2, WDR19, WDR27, WDR3, WDR36, WDR4, WDR43, WDR47, WDR6, WDR62, WDR74, WDR75, WDR77, WDR89, WDSUB1, WEE1, WEE2, WHRN, WIPI1, WIZ,
WNK1, WNT2, WSB1, WTAP, WWP2, XIST, XKR9, XPNPEP3, XPO1, XPO5, XPO7, XRCC2, XRCC3, XRCC4, XRN2, XRRA1, XXYLT1, XYLB, YAF2, YBX1, YBX3, YDJC, YME1L1, YPEL1, YPEL5,
YTHDC2, YTHDF1, YWHAQ, YWHAZ, ZBED5, ZBTB1, ZBTB11, ZBTB17, ZBTB2, ZBTB21, ZBTB24, ZBTB25, ZBTB26, ZBTB35, ZBTB37, ZBTB39, ZBTB40, ZBTB48, ZC2HC1C, ZC3H10, ZC3H11A, ZC3H12D, ZC3H18, ZC3H4, ZC3H7A,
ZC3HAV1, ZCCHC10, ZCCHC17, ZCCHC7, ZCWPW1, ZDHHC7, ZFC3H1, ZFP36, ZFP36L2, ZFP91, ZFP91-CNTF, ZFP92, ZFPM1, ZFR, ZFTRAF1, ZFYVE19, ZFYVE21, ZFYVE26, ZFYVE28, ZGRF1, ZKSCAN5, ZMAT3, ZMIZ1, ZMYM6, ZMYND8,
ZNF112, ZNF181, ZNF2, ZNF202, ZNF207, ZNF263, ZNF266, ZNF276, ZNF280A, ZNF280D, ZNF292, ZNF317, ZNF318, ZNF322, ZNF324, ZNF367, ZNF408, ZNF43, ZNF460, ZNF473CR, ZNF485, ZNF503, ZNF503-AS2, ZNF507, ZNF512,
ZNF526, ZNF569, ZNF570, ZNF580, ZNF584, ZNF595, ZNF598, ZNF616, ZNF619, ZNF628, ZNF641, ZNF646, ZNF668, ZNF669, ZNF678, ZNF681, ZNF688, ZNF706, ZNF718, ZNF74, ZNF740, ZNF746, ZNF747, ZNF767P, ZNF771,
ZNF775, ZNF778, ZNF789, ZNF799, ZNF800, ZNF815P, ZNF837, ZNF862, ZNF93, ZNHIT1, ZNHIT6, ZNRF2, ZP3, ZRANB2, ZRANB2-AS1, ZRANB3, ZSCAN29, ZSWIM4, ZYX, ZZZ3
